negative regulation of hormone secretion
Homo sapiens, Gene Ontology annotations

Any process that stops, prevents, or reduces the frequency, rate or extent of the regulated release of a hormone from a cell.

Identifier: GO:0046888
Synonyms: down regulation of hormone secretion; down-regulation of hormone secretion; downregulation of hormone secretion
Parent terms: is a negative regulation of cell communication; is a negative regulation of signaling; is a regulation of hormone secretion; is a negative regulation of secretion by cell
Regulates: negatively regulates hormone secretion
Child terms with annotated genes: negative regulation of gonadotropin secretion (7); negative regulation of adiponectin secretion (4); negative regulation of peptide hormone secretion (35); negative regulation of steroid hormone secretion (4)
Aspect: biological process
Evidence codes: IDA direct assay; IEA electronic annotation; ISS sequence or structural similarity

Genes annotated directly (6):
- FGF23 (fibroblast growth factor 23): involved in, ISS; IEA
- GNAI1 (G protein subunit alpha i1): involved in, IDA PMID:38632411
- GNAQ (G protein subunit alpha q): involved in, IDA PMID:38632411
- IL11 (interleukin 11): acts upstream of or within, IDA PMID:7867561
- LIF (LIF interleukin 6 family cytokine): acts upstream of or within, IDA PMID:7867561
- OSM (oncostatin M): acts upstream of or within, IDA PMID:7867561

Genes annotated directly: involved in, IEA (4):
EDN1, UCN, ADORA1, NMB

Further genes annotated to more specific terms (49):
SRRM3, HADH, RAB11FIP5, NPFF, ADRA2C, REST, BMP8A, LEP, TSPO, IRS1, CHGA, GNAZ, GNAO1, KLF7, CRY2, CRHBP, EPHA5, INHBB, PIM3, JAGN1, ADRA2A, INHBA, KCNJ11, IL1B, ABCC8,
GJA1, PDE8B, OPRK1, TACR2, SIRT4, NPVF, FOXO1, CCN3, INHA, UCP2, PSMD9, KCNB1, FFAR4, NMU, KCNK9, PRKN, CRY1, MTNR1B, DRD2, CARTPT, FAM3D, MIDN, RAB11FIP1, RAB11FIP3
